GO term: cell tip
Species: Nakaseomyces glabratus CBS 138
Database: Gene Ontology annotations
Description: The region at the end of the longest axis of a cylindrical or elongated cell.
Identifier: GO:0051286
Synonyms: cell end
Parent terms: is a cell pole
Child terms with annotated genes: plasma membrane of cell tip (6); growing cell tip (20); non-growing cell tip (4); mating projection tip (20); cell cortex of cell tip (29)
Aspect: cellular component
Evidence codes: IEA electronic annotation

Genes annotated directly: located in, IEA (27):
- CAGL0A00891g
- CAGL0C00517g
- CAGL0E06160g
- CAGL0F00671g
- CAGL0F05269g
- CAGL0G03509g
- CAGL0G06358g
- CAGL0I03498g
- CAGL0I07249g
- CAGL0I09218g
- CAGL0J03168g
- CAGL0J05104g
- CAGL0J10450g
- CAGL0K03487g
- CAGL0K06699g
- CAGL0K08404g
- CAGL0L00385g
- CAGL0M02189g
- CAGL0M10153g
- CAGL0M11968g
- CKA2 (casein kinase 2 catalytic subunit CKA2)
- CRN1 (coronin)
- FKS1 (1,3-beta-D-glucan synthase)
- GLC7 (type 1 serine/threonine-protein phosphatase catalytic subunit GLC7)
- ROM2 (Rho family guanine nucleotide exchange factor ROM2)
- SKT5 (Skt5p)
- STE11 (mitogen-activated protein kinase kinase kinase STE11)

Further genes annotated to more specific terms (39):
CAGL0H10120g CAGL0F04609g CAGL0K12892g CAGL0I00484g CAGL0M04565g CAGL0G02453g CAGL0K09790g CAP2 CAGL0I10494g CAGL0J04466g PFY1 CAGL0H09438g CAGL0F06545g CAGL0L12144g CAGL0L07788g RHO1 CBK1 RAS1 CAGL0E05940g CAGL0F00517g CAGL0M05357g CAGL0L08448g CAGL0H10516g CAGL0C05599g CAGL0J08888g
ACT1 STE2 CAGL0G09735g CAGL0K01595g CAGL0F05885g CAGL0M12595g CAGL0J05632g GAS2 CAGL0G08822g CAGL0K01133g CAGL0G02827g CAGL0L08338g CAGL0J08228g CAGL0M11396g
